Organism: Mus musculus
Source: Enrichr library CellMarker 2024
Set type: marker genes of a cell type
Resource: http://bio-bigdata.hrbmu.edu.cn/CellMarker/

Genes (9):
Mobp, Mog, Olig1, Mag, Kcna6, Sox10, Kcna1, Cldn11, Gal3st1

Gene list: O Cell Brain Mouse
